# cysteine-type deubiquitinase activity

Organism: Xenopus laevis
Source: Gene Ontology annotations
Aspect: molecular function
Evidence codes: IEA electronic annotation; ISS sequence or structural similarity

An thiol-dependent isopeptidase activity that cleaves ubiquitin from a target protein to which it is conjugated.

Genes annotated directly: enables, IEA (97):
usp34.L, otud7a.S, usp4.S, usp31.L, usp14.L, usp45.L, brcc3.L, usp9x.S, usp7.S, otud4.S, usp15.S, usp22.L, otud6b.S, atxn3.S, mindy3.S, mindy1.L, usp37.L, usp38.L, cyld.L, usp13.L, usp2.S, usp1.S, otub2.S, otud7b.L, otud7b.S,
usp33.S, mindy2.L, usp25.L, usp9x.L, usp34.S, vcpip1.L, uchl5.S, usp48.L, josd1.L, otub1.S, mindy2.S, usp14.S, zup1.S, usp54.L, usp53.L, usp39.S, usp30.L, usp21.S, mindy4.L, usp36.S, alg13.L, josd2.L, uchl1.S, usp8.S, otud7a.L,
otulin.S, otud1.L, usp33.L, usp4.L, usp3.L, vcpip1.S, josd1.S, usp24.S, usp16.S, usp31.S, usp5.S, usp32.S, usp8.L, usp7.L, bap1.S, usp15.L, uchl1.L, usp18.L, usp32.L, uchl3.L, desi2.S, usp12b.S, usp22.S, usp19.S, uchl5.L,
usp40.L, otud3.L, uchl3.S, usp3.S, usp38.S, usp37.S, usp1.L, usp39.L, usp53.S, desi2.L, usp13.S, usp24.L, usp28.L, usp43.L, usp49.S, atxn3.L, tnfaip3.S, usp2.L, usp42.L, usp47.S, otub1.L, usp5.L

Genes annotated directly: enables, IEA; ISS (16):
usp47.L, usp12.S, usp16.L, yod1.L, usp10.S, usp44.S, otud5.S, usp10.L, usp20.L, usp12.L, bap1.L, otud6b.L, otud5.L, zranb1.S, zranb1.L, usp44.L

Identifier: GO:0004843
Synonyms: thiol-dependent deubiquitinase; thiol-dependent ubiquitin-specific protease activity; thiol-dependent ubiquitinyl hydrolase activity
Parent terms: is a cysteine-type peptidase activity; is a deubiquitinase activity
